MYO3A (myosin IIIA)
Homo sapiens, PTMsigDB

Category: kinase substrate sites curated by PhosphoSitePlus

Substrates and sites (1):
- MYO3A (myosin IIIA): T919; T184; T908; T178; T188
